# GO0007368 determination of left right symmetry

Organism: Rattus norvegicus
Source: miEAA, miRWalk GO mature

microRNAs (8):
rno-miR-130a-3p rno-miR-34a-5p rno-miR-30a-5p rno-miR-30c-5p rno-miR-382-5p rno-miR-30b-5p rno-miR-290 rno-miR-30e-5p
